# Chronic kidney disease, Stage I or II

Organism: Homo sapiens
Source: Enrichr library PheWeb 2019
Set type: genes mapped to variants associated with a trait
Resource: http://pheweb.sph.umich.edu/

Genes (26):
AMTN, ARHGEF28, ATP8A2, BET1, CABS1, CELSR1, DNM3, FEM1C, GRM7, HBG2, IGSF1, MBOAT2, METTL13, MMP13, MUC7, ODAM, OPRPN, PCDH9, PHACTR1, PXDC1, RASSF6, SI, SLC1A5, SMR3A, SMR3B,
TBC1D8
